Organism: Mus musculus
Source: Enrichr library MGI Mammalian Phenotype 2017
Set type: genes associated with a phenotype

Genes (10):
B2m Il9r Lgals9 Nlrp3 Pdcd1 Reg3g Tap1 Tgfb1 Tnfsf12 Vtcn1

Set: MP:0008086 increased T-helper 1 cell number
